Set: GOBP_REGULATION_OF_GROWTH_RATE
Species: Homo sapiens
Database: MSigDB 2026.2.Hs, GO biological process
Description: regulation of growth rate
Exact source: GO:0040009

Members (5):
ARMC10, BNIPL, TMPRSS4, RFTN1, GHRL
